Arl2bp
Mus musculus, miEAA, NPInter mature

microRNAs (11):
- mmu-miR-140-3p
- mmu-miR-200b-3p
- mmu-miR-200c-3p
- mmu-miR-369-3p
- mmu-miR-374b-3p
- mmu-miR-380-3p
- mmu-miR-429-3p
- mmu-miR-669i
- mmu-miR-669j
- mmu-miR-673-3p
- mmu-miR-876-3p
